MPV17
Homo sapiens, miEAA, miRTarBase mature

microRNAs (4):
hsa-miR-185-5p hsa-miR-23b-3p hsa-miR-122-5p hsa-miR-26b-5p
